hsa-miR-4748
Homo sapiens, Harmonizome dataset TargetScan Predicted Conserved microRNA Targets

Link: http://www.targetscan.org/cgi-bin/targetscan/vert_70/targetscan.cgi?mirg=hsa-miR-4748
Set type: microRNA
Association: target gene-microRNA associations predicted using conserved miRNA seed sequences
Measurement: association by computational motif search

Genes (166):
YWHAE, SLC30A4, UNK, TANK, ARHGEF26, IPO11, HNRNPUL2, FLG2, KIAA1549, WTAP, ANKRD45, GOT1, TTBK2, CYB5D1, GTF2I, USP53, RPRD2, SSH2, TOR1AIP2, ANGPT1, EIF5A, PUM1, LSM7, SLC25A22, EML1,
ELAVL1, RCAN2, LASP1, CCDC88A, CBR4, DCUN1D5, SOCS5, PANK1, CFAP126, ARK2C, ARID3A, MSN, ARL5B, CLTA, SLC7A1, PLCG2, CHST10, MICOS10, NR2F2, DDX3Y, CAVIN1, THRB, REV3L, GATA4, NPTX1,
AQP9, GRAMD4, IRAG1, ABCG4, ILDR2, BMPR2, MARCKSL1, ATP2B2, VAMP4, LMTK3, PSMC3IP, ZNF385A, BSDC1, JAK1, DDX3X, FAM169A, SBNO1, FOXP2, ANKS1A, MBD6, ERP44, AGK, RFLNB, ZNF746, ZEB2,
CELF1, KLLN, ASB7, RHEB, ELAPOR1, BACE1, SRSF2, BACH2, OXSR1, QTMAN, PIP5K1C, GDNF, OXR1, TET3, DCANP1, MARCHF1, LHX1, SPART, IQCK, HOMEZ, NRG2, MPIG6B, PRPS1, KIF5A, LGALS8,
IP6K3, LRRTM2, ATP8A2, CELSR1, ERICH3, ARID2, GSPT1, MRTFB, LRP2BP, RPRM, PCDH9, EPS8L2, CACNA1B, UBE2R2, ISCA1, SLC22A3, MOSMO, SMG1, PLOD3, EGR3, QKI, FGFR1, RAB3GAP2, FHL3, VPS37A,
ZNF148, CNOT6L, SPNS2, REST, MXD4, NOVA1, STARD8, PPP3CA, CENPO, WSCD1, BTG2, MAP4K4, HPSE, OLFML2A, ZEB1, NUCKS1, CASK, ATG7, H3-3B, STK40, TMBIM6, ZBTB40, NECAB1, RBMS3, GPR26,
TNRC6C, MEF2D, CYP2U1, ZFX, RUNX1T1, CBX5, AKT3, RALGPS1, LIN28B, CD47, MEX3A, SH3PXD2A, LIN28A, METTL16, TECPR2, TTYH3
